Disease: Reis-Bucklers corneal dystrophy
Species: Saccharomyces cerevisiae S288C
Database: Alliance of Genome Resources disease annotations
Description: An epithelial-stromal TGFBI dystrophy that is characterized by recurrent erosions and irregular geographic opacification located in the cornea, proteinaceous deposits in the anterior stroma and subepithelium, and progressive early vision loss, and has material basis in heterozygous mutation of transforming growth factor beta-induced gene located in chromosome 5q31.1, which encodes keratoepithelin. Abnormalities lead to increased protein deposition and disruption especially of Bowman's membrane of the cornea.
Identifier: DOID:0060453
Synonyms: anterior limiting membrane dystrophy type I; CDB1; CDRB; corneal dystrophy of Bowman layer, type 1; corneal dystrophy of Bowman layer, type I; corneal dystrophy, Reis-Bucklers type
Parent terms: is a epithelial-stromal TGFBI dystrophy
Evidence codes: IEA electronic annotation

Associated genes (1):
- YLR001C (uncharacterized protein): implicated via orthology, IEA based on TGFBI (Hsa)
